Gene class: Elevated expression in salivary gland (tissue (protein)) (part 1 of 2)
Species: Homo sapiens
Database: Human Protein Atlas

Genes (639):
- HEXD: (group enriched, 127603.3 Intensity)
- EPHA7: (group enriched, 253686.2 Intensity)
- CST2: (tissue enriched, 788922370.7 Intensity)
- LMF1: (tissue enhanced, 482965.1 Intensity)
- SLC6A9: (group enriched, 1402950.9 Intensity)
- NPFFR1: (tissue enriched, 801716.0 Intensity)
- CST5: (tissue enhanced, 118012625.6 Intensity)
- SLC35F2: (tissue enriched, 26058.8 Intensity)
- GNPAT: (group enriched, 646250.4 Intensity)
- CADM1: (group enriched, 50656582.8 Intensity)
- TMEM59: (group enriched, 801859.8 Intensity)
- DPP4: (tissue enhanced, 142050620.0 Intensity)
- FAM20A: (tissue enriched, 2096010.5 Intensity)
- FHIP1A: (group enriched, 98796.4 Intensity)
- CELSR1: (group enriched, 1260371.2 Intensity)
- POMT2: (tissue enriched, 628100.1 Intensity)
- SH3BGRL2: (group enriched, 23286669.8 Intensity)
- SLC30A6: (group enriched, 69590.2 Intensity)
- CEPT1: (tissue enhanced, 1316297.5 Intensity)
- TMEM167B: (tissue enriched, 452097.7 Intensity)
- GLYATL2: (tissue enriched, 4118551.2 Intensity)
- USP13: (group enriched, 5859054.5 Intensity)
- PRDM7: (tissue enriched, 466122.7 Intensity)
- ANO1: (tissue enhanced, 5555699.8 Intensity)
- TFCP2L1: (tissue enriched, 42239.3 Intensity)
- TJP3: (tissue enhanced, 6656157.4 Intensity)
- SLC50A1: (tissue enriched, 4948.2 Intensity)
- TMEM238: (group enriched, 601244.2 Intensity)
- PLEKHM2: (tissue enriched, 7392305.4 Intensity)
- KRTCAP2: (tissue enriched, 460469.1 Intensity)
- LRRC8E: (group enriched, 12480.3 Intensity)
- DSG2: (group enriched, 67867061.0 Intensity)
- TESC (tescalcin): (tissue enriched, 98455103.0 Intensity)
- SLC71A1: (group enriched, 2304.4 Intensity)
- LNX1: (tissue enriched, 25809.2 Intensity)
- LRRC26: (tissue enriched, 672638.8 Intensity)
- BHLHA15: (tissue enriched, 1610404.5 Intensity)
- PRH2: (tissue enriched, 7724121852.9 Intensity)
- C5orf63: (tissue enriched, 79082.3 Intensity)
- HEPH: (group enriched, 11486025.7 Intensity)
- TIRAP: (tissue enriched, 282104.2 Intensity)
- FITM2: (group enriched, 19261.4 Intensity)
- UPF3A: (group enriched, 141742.6 Intensity)
- SOBP: (tissue enriched, 7556.6 Intensity)
- TBC1D24: (group enriched, 16300158.7 Intensity)
- PDE11A: (tissue enriched, 1652522.3 Intensity)
- CMTM4: (group enriched, 805193.8 Intensity)
- SSR2 (signal sequence receptor subunit 2): (group enriched, 157030.3 Intensity)
- ABL2: (tissue enriched, 9674610.4 Intensity)
- ABL1: (tissue enriched, 1222526.6 Intensity)
- JMJD7: (tissue enhanced, 11123397.5 Intensity)
- ST7: (tissue enriched, 207714.3 Intensity)
- TPD52L1 (TPD52 like 1): (tissue enriched, 60451310.7 Intensity)
- OXR1 (oxidation resistance 1): (group enriched, 75613996.9 Intensity)
- GALNT7: (group enriched, 21480917.0 Intensity)
- KDELR3: (group enriched, 133635.4 Intensity)
- RFLNA (refilin A): (tissue enriched, 66415.7 Intensity)
- OR51Q1: (tissue enriched, 260566.4 Intensity)
- EYA2 (EYA transcriptional coactivator and phosphatase 2): (tissue enriched, 1039666.4 Intensity)
- YIPF2: (tissue enriched, 25215.8 Intensity)
- PIGM: (tissue enriched, 4493.0 Intensity)
- ZNF750: (tissue enriched, 503095.3 Intensity)
- NT5C2: (tissue enhanced, 22507208.5 Intensity)
- TRIT1: (tissue enriched, 1783.0 Intensity)
- CRISP3: (group enriched, 32453210.7 Intensity)
- MUC16: (group enriched, 129166.0 Intensity)
- HTN1: (tissue enriched, 925350.4 Intensity)
- TMEM63B: (group enriched, 2580583.9 Intensity)
- PPP1R1B: (group enriched, 2438698.8 Intensity)
- SEMA3D: (tissue enriched, 117892.7 Intensity)
- TOE1: (group enriched, 882794.0 Intensity)
- SPIRE1: (group enriched, 614667.5 Intensity)
- CD99L2: (group enriched, 7234271.8 Intensity)
- SLC35E2B: (tissue enriched, 52806.1 Intensity)
- ADGRG1: (group enriched, 1297073.0 Intensity)
- TM9SF3 (transmembrane 9 superfamily member 3): (group enriched, 17226635.6 Intensity)
- NECTIN4: (group enriched, 1038641.1 Intensity)
- MUC7: (tissue enriched, 616054336.6 Intensity)
- ALDH18A1: (group enriched, 144886299.4 Intensity)
- SLC33A2: (tissue enriched, 2660.8 Intensity)
- LRRC36: (tissue enriched, 211709.3 Intensity)
- SLC12A2: (tissue enriched, 109743342.5 Intensity)
- CANT1: (tissue enhanced, 9597693.8 Intensity)
- NUAK2: (tissue enriched, 11259.5 Intensity)
- OR4D11: (tissue enriched, 3820.9 Intensity)
- HIVEP1: (group enriched, 14021.7 Intensity)
- RABAC1: (group enriched, 4358981.3 Intensity)
- GNE: (group enriched, 24890665.4 Intensity)
- CNOT11: (group enriched, 85946.2 Intensity)
- SLC4A11: (tissue enriched, 71909.8 Intensity)
- TACSTD2 (tumor associated calcium signal transducer 2): (tissue enhanced, 23989590.1 Intensity)
- DDX59: (group enriched, 538426.3 Intensity)
- NSUN4: (group enriched, 468442.7 Intensity)
- SLC13A2: (group enriched, 127987.3 Intensity)
- HPS4: (group enriched, 498584.7 Intensity)
- PACS1: (group enriched, 25270265.8 Intensity)
- VWA5B2: (group enriched, 494296.5 Intensity)
- ACCS: (group enriched, 174455.9 Intensity)
- KATNA1: (group enriched, 239674.1 Intensity)
- NXPE4: (tissue enriched, 3583670.8 Intensity)
- AQP5: (group enriched, 22521132.0 Intensity)
- SFT2D3: (group enriched, 17059.2 Intensity)
- BPIFB2: (tissue enriched, 160202012.8 Intensity)
- PHF1: (group enriched, 3073417.9 Intensity)
- VANGL2: (group enriched, 17724.7 Intensity)
- RABEPK: (tissue enhanced, 483444.1 Intensity)
- AK6: (group enriched, 7090819.6 Intensity)
- PRRG4: (tissue enriched, 4920.9 Intensity)
- NDC1: (group enriched, 1009931.9 Intensity)
- RIPK3: (group enriched, 1863698.5 Intensity)
- YIPF6: (group enriched, 962589.5 Intensity)
- AIFM3: (group enriched, 9843435.0 Intensity)
- RAX: (tissue enriched, 753876.6 Intensity)
- BLTP2: (group enriched, 41831.3 Intensity)
- CCDC134: (group enriched, 4451914.6 Intensity)
- KRT7: (group enriched, 1059864226.8 Intensity)
- GTPBP6: (group enriched, 4274330.3 Intensity)
- EPRS1: (tissue enhanced, 299278929.5 Intensity)
- PRSS22 (serine protease 22): (tissue enriched, 28702.5 Intensity)
- SRPK1 (SRSF protein kinase 1): (tissue enhanced, 6339110.4 Intensity)
- PIGG: (group enriched, 82437.3 Intensity)
- KRT23 (keratin 23): (tissue enhanced, 76811220.4 Intensity)
- APC2: (tissue enriched, 5856880.0 Intensity)
- POP4: (group enriched, 7876.3 Intensity)
- TNFSF10: (tissue enriched, 102980.7 Intensity)
- KRT74: (tissue enriched, 202501.2 Intensity)
- B3GNT2: (group enriched, 1033172.1 Intensity)
- PREPL: (group enriched, 1561211.7 Intensity)
- DEPTOR: (tissue enhanced, 3951167.8 Intensity)
- ZIC1: (tissue enriched, 13919.3 Intensity)
- SMR3B (submaxillary gland androgen regulated protein 3B): (tissue enriched, 446476221.0 Intensity)
- ENTPD3: (tissue enhanced, 5074672.7 Intensity)
- URB1: (group enriched, 4345626.0 Intensity)
- BLZF1: (tissue enriched, 9140.5 Intensity)
- PROM2: (tissue enriched, 48762.3 Intensity)
- A4GALT: (group enriched, 5281.5 Intensity)
- VEZF1: (tissue enriched, 12735.0 Intensity)
- TRIM49D2: (tissue enriched, 76705.6 Intensity)
- SRP19 (signal recognition particle 19): (tissue enhanced, 4744541.7 Intensity)
- ADAM9: (tissue enriched, 1744108.0 Intensity)
- HSD11B2: (group enriched, 2134722.9 Intensity)
- MAP4K2: (group enriched, 1119684.8 Intensity)
- BTLA: (group enriched, 503238.8 Intensity)
- HTN3: (tissue enriched, 75723052.2 Intensity)
- WLS: (group enriched, 2435946.3 Intensity)
- CLDN8: (tissue enriched, 4846.0 Intensity)
- SLC39A9 (solute carrier family 39 member 9): (tissue enriched, 50646.5 Intensity)
- TMEM63A: (tissue enriched, 31683277.6 Intensity)
- PYCR1: (group enriched, 15251883.0 Intensity)
- TRIM27: (group enriched, 435069.8 Intensity)
- MUC15: (group enriched, 1463014.7 Intensity)
- CDC25B: (tissue enriched, 23753.1 Intensity)
- SELENOK: (tissue enriched, 113830.1 Intensity)
- MGP: (group enriched, 96754597.7 Intensity)
- TMCO4: (tissue enhanced, 137223.8 Intensity)
- FOXC1: (tissue enriched, 54981.3 Intensity)
- ALKBH3: (group enriched, 18793.9 Intensity)
- GGTA1: (tissue enriched, 20342.3 Intensity)
- POLR1E: (group enriched, 1043182.6 Intensity)
- TMEM168: (group enriched, 578716.3 Intensity)
- POP1: (group enriched, 1229606.6 Intensity)
- HLCS: (tissue enhanced, 3542745.0 Intensity)
- TRAM1 (translocation associated membrane protein 1): (group enriched, 2284244.6 Intensity)
- METAP1D: (tissue enriched, 10153489.9 Intensity)
- ZFAND6: (group enriched, 1822918.5 Intensity)
- SLC7A1: (tissue enriched, 317715.4 Intensity)
- DUS1L: (group enriched, 5938.7 Intensity)
- DDX28 (DEAD-box helicase 28): (tissue enhanced, 105397.3 Intensity)
- EXOSC1: (group enriched, 549172.8 Intensity)
- POLR3H: (group enriched, 98935.2 Intensity)
- ATRAID: (group enriched, 3655481.0 Intensity)
- MLPH: (group enriched, 3651906.8 Intensity)
- DPAGT1: (tissue enriched, 225257.5 Intensity)
- SCGB3A1: (group enriched, 21604.2 Intensity)
- SYTL1: (tissue enhanced, 36844830.6 Intensity)
- CD44: (tissue enhanced, 365465403.8 Intensity)
- TARS3: (group enriched, 7589595.2 Intensity)
- SLC25A40: (group enriched, 80979.0 Intensity)
- ZBTB47: (tissue enriched, 11595.8 Intensity)
- PLA2R1: (tissue enriched, 1572276.0 Intensity)
- CREBRF: (group enriched, 2225387.3 Intensity)
- FKBPL: (group enriched, 280589.8 Intensity)
- EDEM2: (group enriched, 82137.8 Intensity)
- CNKSR1: (tissue enriched, 14807.8 Intensity)
- ADGB: (tissue enhanced, 623333.7 Intensity)
- ARHGEF18: (group enriched, 6499850.5 Intensity)
- AP1M2: (tissue enhanced, 28935656.4 Intensity)
- CCPG1: (tissue enriched, 646659.3 Intensity)
- KCNH3: (tissue enriched, 520597.5 Intensity)
- SEC11C: (group enriched, 19849644.9 Intensity)
- PRSS23: (tissue enriched, 9423166.1 Intensity)
- GAB1: (group enriched, 3730833.1 Intensity)
- SLC35B2: (group enriched, 4018668.3 Intensity)
- PROM1: (tissue enhanced, 1494641.4 Intensity)
- SPAG7: (group enriched, 9268331.0 Intensity)
- SLC9A8: (tissue enriched, 66268.5 Intensity)
- ENTPD4: (group enriched, 573498.8 Intensity)
- KCNN4: (tissue enriched, 2900982.1 Intensity)
- KCTD5: (tissue enhanced, 221823.7 Intensity)
- PLAUR: (group enriched, 117579.5 Intensity)
- SLC12A8: (group enriched, 88338.8 Intensity)
- GAL3ST2: (tissue enriched, 2491662.6 Intensity)
- CTDSPL (CTD small phosphatase like): (group enriched, 6248.9 Intensity)
- ESRRG: (tissue enriched, 60150.6 Intensity)
- PRRC2B: (group enriched, 477998.4 Intensity)
- FUT6: (group enriched, 5546554.7 Intensity)
- EPHA2: (group enriched, 3331923.1 Intensity)
- SLC38A10: (tissue enriched, 55152859.1 Intensity)
- TSEN15: (group enriched, 17335.5 Intensity)
- FGFR2: (group enriched, 361591.3 Intensity)
- FUT8: (tissue enhanced, 13216890.7 Intensity)
- NFXL1: (group enriched, 13441.4 Intensity)
- TRAF4: (tissue enriched, 8397.7 Intensity)
- ATP6V1C2 (ATPase H+ transporting V1 subunit C2): (tissue enriched, 2619514.0 Intensity)
- RSPRY1: (group enriched, 1103080.7 Intensity)
- C8orf33: (tissue enriched, 1161617.0 Intensity)
- ARHGEF28: (group enriched, 1327749.6 Intensity)
- RNF185: (group enriched, 158346.1 Intensity)
- ADAM28: (tissue enriched, 1327.3 Intensity)
- TMEM214: (tissue enhanced, 44404178.4 Intensity)
- TMEM181 (transmembrane protein 181): (group enriched, 156034.7 Intensity)
- EED: (group enriched, 541117.2 Intensity)
- RHBDF1: (tissue enriched, 7529.2 Intensity)
- ATP13A4: (group enriched, 537831.9 Intensity)
- ALG9: (group enriched, 1694512.3 Intensity)
- REEP3: (tissue enhanced, 95635.8 Intensity)
- RFT1: (tissue enhanced, 227147.0 Intensity)
- CST3: (tissue enriched, 424078045.9 Intensity)
- CFTR: (group enriched, 2084462.2 Intensity)
- TDRD3: (tissue enriched, 331294.1 Intensity)
- EXOSC3 (exosome component 3): (tissue enhanced, 28996.9 Intensity)
- FAM174B: (group enriched, 594275.9 Intensity)
- MMP15: (group enriched, 4110951.4 Intensity)
- ZBTB7B: (tissue enriched, 1070461.6 Intensity)
- RNF139: (tissue enriched, 103999.0 Intensity)
- OGFRL1: (group enriched, 1336458.8 Intensity)
- FAM3D: (group enriched, 75623717.7 Intensity)
- GALE: (group enriched, 20210246.3 Intensity)
- ABCC1: (group enriched, 7671122.9 Intensity)
- B3GALT5 (beta-1,3-galactosyltransferase 5): (group enriched, 502785.4 Intensity)
- SLC26A7: (tissue enhanced, 356974.1 Intensity)
- GRAMD1A: (group enriched, 2660175.2 Intensity)
- FAM111B: (tissue enriched, 8337.2 Intensity)
- MRPL35: (tissue enhanced, 217729.8 Intensity)
- PEX26: (group enriched, 224138.6 Intensity)
- C6orf58: (group enriched, 60019324.4 Intensity)
- SMARCA1 (SNF2 related chromatin remodeling ATPase 1): (group enriched, 610408.0 Intensity)
- WDR83: (group enriched, 648041.6 Intensity)
- ANGPTL1: (tissue enriched, 315377.8 Intensity)
- CST4: (tissue enriched, 3087205564.8 Intensity)
- TLE1: (group enriched, 1254736.7 Intensity)
- VMAC: (tissue enhanced, 11130461.3 Intensity)
- NCALD: (group enriched, 59889392.7 Intensity)
- PAX9 (paired box 9): (tissue enriched, 3869.4 Intensity)
- ADGRG2: (group enriched, 216268.6 Intensity)
- YDJC: (group enriched, 274993.7 Intensity)
- FAM3B: (group enriched, 24125766.6 Intensity)
- DYM: (group enriched, 2230570.5 Intensity)
- SLC44A3: (tissue enriched, 239022.9 Intensity)
- GOLM1: (group enriched, 108346946.9 Intensity)
- MAN1B1: (tissue enhanced, 1805469.8 Intensity)
- BIRC2 (baculoviral IAP repeat containing 2): (group enriched, 380653.2 Intensity)
- ABHD17C: (group enriched, 114149.6 Intensity)
- FHIP2B: (tissue enriched, 72819.0 Intensity)
- PRKCH (protein kinase C eta): (group enriched, 1403409.4 Intensity)
- NYX: (tissue enriched, 195884.3 Intensity)
- TMEM184A: (tissue enriched, 14221.6 Intensity)
- NR4A1: (tissue enriched, 479.3 Intensity)
- C9orf152 (chromosome 9 open reading frame 152): (group enriched, 667905.9 Intensity)
- ST3GAL1: (group enriched, 8394708.2 Intensity)
- PDXDC1: (group enriched, 83060350.6 Intensity)
- RBMS1: (group enriched, 2099880.3 Intensity)
- AURKAIP1: (group enriched, 606410.0 Intensity)
- NUDT4B: (tissue enriched, 585768.3 Intensity)
- GLCE: (group enriched, 205853.4 Intensity)
- DOCK9: (group enriched, 4881780.1 Intensity)
- MAP3K4 (mitogen-activated protein kinase kinase kinase 4): (tissue enhanced, 2338297.6 Intensity)
- MZB1: (tissue enhanced, 276300505.1 Intensity)
- C6orf132 (chromosome 6 open reading frame 132): (group enriched, 5110.8 Intensity)
- B3GNT3: (group enriched, 1499597.5 Intensity)
- SGPP1: (group enriched, 45317166.7 Intensity)
- EHMT2: (tissue enhanced, 3515292.3 Intensity)
- OR51A7: (tissue enriched, 179016.1 Intensity)
- CHST6: (group enriched, 121817.9 Intensity)
- TTF1 (transcription termination factor 1): (tissue enriched, 1279416.0 Intensity)
- FAM20C: (group enriched, 1459248.1 Intensity)
- CST1: (tissue enriched, 219727662.4 Intensity)
- SEC22A: (tissue enriched, 1730466.2 Intensity)
- TMEM62: (group enriched, 1718.2 Intensity)
- SOAT1: (tissue enhanced, 2147384.3 Intensity)
- KRT79: (tissue enhanced, 34993656.2 Intensity)
- TNS4: (tissue enriched, 718227.5 Intensity)
- DTNB: (tissue enriched, 11220067.9 Intensity)
- PKDCC: (tissue enriched, 121669.1 Intensity)
- LPIN3: (group enriched, 67953.9 Intensity)
- ZDHHC18: (group enriched, 10333.8 Intensity)
- RBM6: (group enriched, 12359922.7 Intensity)
- WAC: (tissue enriched, 2427772.0 Intensity)
- CLN8: (group enriched, 139659.9 Intensity)
- ATP2A3: (group enriched, 55891820.3 Intensity)
- SLC5A5: (tissue enriched, 17839148.9 Intensity)
- GDF5: (tissue enriched, 5561.8 Intensity)
- ZNF678: (tissue enriched, 6614.2 Intensity)
- CPD: (tissue enhanced, 322173485.8 Intensity)
- SPCS1: (tissue enhanced, 9850471.7 Intensity)
- BPIFA2: (tissue enriched, 1137183218.2 Intensity)
- KRT3 (keratin 3): (tissue enriched, 488530.3 Intensity)
- KIAA1755: (group enriched, 1654349.1 Intensity)
- SLC15A2: (group enriched, 2578289.8 Intensity)
- GALNT3: (group enriched, 14774127.9 Intensity)
- TMEM87B: (group enriched, 1212831.6 Intensity)
- MAML3 (mastermind like transcriptional coactivator 3): (tissue enriched, 659894.4 Intensity)
- SEC61G: (group enriched, 224129.1 Intensity)
- CHD7: (tissue enriched, 13795.8 Intensity)
- SCAP: (tissue enriched, 22650471.2 Intensity)
- DYNC2H1: (group enriched, 201131.5 Intensity)
- PDE4A: (tissue enriched, 4753963.4 Intensity)
- AGFG2: (tissue enhanced, 2916858.0 Intensity)
- DNAI4: (tissue enhanced, 585987.1 Intensity)
- RSRC2 (arginine and serine rich coiled-coil 2): (tissue enhanced, 29480926.2 Intensity)
